Organism: Homo sapiens
Source: Enrichr library DisGeNET
Set type: genes associated with a disease
Resource: https://www.disgenet.org

Genes (32):
- DOCK8 (dedicator of cytokinesis 8)
- CFAP298 (cilia and flagella associated protein 298)
- DNAAF4 (dynein axonemal assembly factor 4)
- TNFRSF13C (TNF receptor superfamily member 13C)
- IL21R (interleukin 21 receptor)
- UNC119 (unc-119 lipid binding chaperone)
- NME8 (NME/NM23 family member 8)
- NFKB2 (nuclear factor kappa B subunit 2)
- CR2 (complement C3d receptor 2)
- SPAG1 (sperm associated antigen 1)
- HYDIN (HYDIN axonemal central pair apparatus protein)
- ICOS (inducible T cell costimulator)
- TNFRSF13B (TNF receptor superfamily member 13B)
- ZMYND10 (zinc finger MYND-type containing 10)
- ACP5 (acid phosphatase 5, tartrate resistant)
- LRBA (LPS responsive beige-like anchor protein)
- MGP (matrix Gla protein)
- CD19 (CD19 molecule)
- DRC2 (dynein regulatory complex subunit 2)
- IGHM (immunoglobulin heavy constant mu)
- RSPH1 (radial spoke head component 1)
- FCGR3A (Fc gamma receptor IIIa)
- RSPH4A (radial spoke head component 4A)
- DNAAF5 (dynein axonemal assembly factor 5)
- CFI (complement factor I)
- NCF4 (neutrophil cytosolic factor 4)
- DNAI2 (dynein axonemal intermediate chain 2)
- ODAD2 (outer dynein arm docking complex subunit 2)
- DNAAF2 (dynein axonemal assembly factor 2)
- ODAD1 (outer dynein arm docking complex subunit 1)
- DNAAF11 (dynein axonemal assembly factor 11)
- DNAAF6 (dynein axonemal assembly factor 6)

Gene set: Recurrent sinus disease
